Set: hsa-miR-619
Species: Homo sapiens
Database: Harmonizome dataset TargetScan Predicted Nonconserved microRNA Targets
Description: microRNA 619. microRNAs (miRNAs) are short (20-24 nt) non-coding RNAs that are involved in post-transcriptional regulation of gene expression in multicellular organisms by affecting both the stability and translation of mRNAs. miRNAs are transcribed by RNA polymerase II as part of capped and polyadenylated primary transcripts (pri-miRNAs) that can be either protein-coding or non-coding. The primary transcript is cleaved by the Drosha ribonuclease III enzyme to produce an approximately 70-nt stem-loop precursor miRNA (pre-miRNA), which is further cleaved by the cytoplasmic Dicer ribonuclease to generate the mature miRNA and antisense miRNA star (miRNA*) products. The mature miRNA is incorporated into a RNA-induced silencing complex (RISC), which recognizes target mRNAs through imperfect base pairing with the miRNA and most commonly results in translational inhibition or destabilization of the target mRNA. The RefSeq represents the predicted microRNA stem-loop. [provided by RefSeq, Sep 2009] (NCBI Entrez Gene Database, 693204)
Link: http://www.targetscan.org/cgi-bin/targetscan/vert_70/targetscan.cgi?mirg=hsa-miR-619
Set type: microRNA
Association: target gene-microRNA associations predicted using nonconserved miRNA seed sequences
Measurement: association by computational motif search

Genes (340):
PDS5B MICAL3 PTPRA NCK1 CRCP MTHFSD CLEC12A PCF11 SANBR GRM6 KNG1 SGPP1 GPR65 TCHH LIN7C SAC3D1 FRMD7 USP45 AMACR APC MR1 ZNF154 FGL2 PTGER3 TMEM184B
ATP6V1G2 PRR3 FAM234B MAPDA MAGEE2 TGFBRAP1 NCAPG2 LEP DELE1 PAX1 RBM24 SLC35E2B ZNF211 EOLA1 SAPCD1 PLEKHG4B ZNF586 NSG1 LCP1 DENND2D CHIC1 ITPR2 SORBS2 TNR PTCHD4
NALF1 ERBB3 RALA TMEM74 TRNAU1AP CGNL1 GLOD4 RANBP2 SRPK1 RPL32 HAUS3 RPEL1 NCF2 PDIA3 GALNT6 LRRC8E CALN1 ACSBG1 SCG3 MFAP1 IL13RA1 CSTF1 KCTD10 ZBTB24 LONP2
PISD KRT40 PLA2G4E TLX1 ANKRD13A OMD CCDC40 ZSCAN32 RUSC1 TRANK1 SNX9 BBS9 FOXQ1 ITGA11 ZNF551 NUDT12 RBL1 OTOP2 SV2B MUL1 ACSS2 APH1B DPY19L2 MCM10 DZIP1L
RAB8B TMEM185A ZNF497 UTP23 CSNK1G1 SAPCD2 MRPL22 PTPRD KCNK16 NKIRAS2 C1QTNF7 TNFAIP2 MAPK4 COA7 DNAJC19 DNAJC15 PPP1R10 GMCL1 TMEM186 TUSC3 TNFSF10 CERS6 TAF5 PRKX TIMM8B
GLRA3 RBPJ ENSA BORCS5 FRA10AC1 GOPC SPINT2 VSIG10 CPAP CFAP68 CDY1B ATP6V1C2 HHLA1 MGA TM4SF19 GLUL NCOA7 HSPA5 CDY1 TMEM263 EDAR ZBED10P S100A7A CD47 TAL2
SYNDIG1L LRRC2 RPL10 COMMD10 TIFA SCML4 GNS FBXL20 G6PC1 VIT SERPINA1 ELF5 FXYD3 RFC3 WDR35 ANKRD44 RBM14 ZNF75D SACM1L KLRF1 RAB6A PLD6 TSEN34 GRAMD1C ARL13B
HOXC13 RCL1 PEX10 PLPBP FBXL5 C1orf52 KMT5B HCP5 GNG7 TCEAL8 RNF38 MPZL2 RAB3IP POPDC1 RGS18 TRIM14 USP49 STON1 ZNF776 MED20 GCNT3 VPS13B POLR2J RRN3 KCNA1
AKAP8 TM4SF18 VEZT HNMT SUPT3H VPS35L RSF1 NMNAT3 ATOSA LUC7L GEN1 PDCD2 FLT1 RBM7 POLR1F SEMA3C RGS22 ODAPH MAN2B2 MTRNR2L7 PROCR BLTP3A DNAH14 STX6 NPM1
PAM YAF2 TRIM2 FERRY3 NLRP2 TYR PLS3 MFSD8 CYCS RNF144B ZC3H6 SETDB2 EPHA3 PPTC7 VHL HERPUD2 SGO1 SNX7 SRP68 RABEP1 RPS6KL1 ZC3H11A ELF3 ZNF274 ASB10
SFRP4 BCL9 HLA-DPB1 LTAP1 IMPA1 ZNF658 TMEM94 CYP4F2 STMN4 EPCIP MTRNR2L5 UPB1 AHCTF1 UNC119B PHAF1 DPH3 SLC39A10 NEK4 CAPZA1 ZNF268 AFF3 MFSD1 ZBTB2 ZNF317 PLA2G2D
GATC SFMBT1 UPK1A KDELR2 UBE2D3 PRPF38A CD63 KIF23 PRELID1 MAGI3 NUP58 SEPHS2 OPHN1 KLHL6 DFFA WDCP KCNJ15 ONECUT2 COX14 TPM3 NKX3-2 CDH5 C1QTNF8 CYP11B2 ZNF461
ZNF583 FOXI1 SPART TNKS2 RHPN2 GOSR2 ZDBF2 PTPRE ZNF746 LETM2 KLRG2 PKHD1L1 TBC1D12 DVL3 POU6F1 MTR ADAM11 ITGA10 SDR39U1 CLDN10 ZNF519 CALB2 RSAD2 MAGEA3 IQCJ
FOXR2 CLCC1 GRIN2A SH3RF3 H2BW2 DDX23 MMP15 MAPK13 MAPK14 FRMD4A KIAA1143 RUFY3 NUDT10 PKD2 MAGEA6
